Organism: Xenopus laevis
Source: Alliance of Genome Resources curated wild-type expression (part 2 of 3)

Genes expressed here, continued:
- gdf10.L: (NF stage 14, RNA in situ) PMID:12885561; (NF stage 11 to 12.5, RNA in situ) PMID:12885561
- gdf11.L: (NF stage 31, RNA in situ) PMID:20807570; (NF stage 20, RNA in situ) PMID:20807570; 3 more
- gdf3.S: (NF stage 16, RNA in situ) PMID:20880495; (unspecified stage, RNA in situ) PMID:12070085; 3 more
- gfi1.L: (NF stage 18, RNA in situ) PMID:27576864; (NF stage 24, RNA in situ) PMID:27576864
- gja1.L: (NF stage 52 to 56, RNA in situ) PMID:11578879
- gjb2.L: (tailbud stage, RNA in situ) PMID:16950205; (NF stage 21 to 25, RNA in situ) PMID:16950205; 3 more
- gli1.L: (NF stage 23 to 25, RNA in situ) PMID:27320915; (NF stage 20, RNA in situ) PMID:27320915; 3 more
- gli2.L: (NF stage 20, RNA in situ) PMID:27320915; (NF stage 32, RNA in situ) PMID:30086335; 6 more
- gli3.L: (NF stage 29 and 30 to 32, RNA in situ) PMID:27320915; (NF stage 23 to 25, RNA in situ) PMID:27320915; 4 more
- golm1.L: (NF stage 13, RNA in situ) PMID:22719994; (NF stage 11, RNA in situ) PMID:22719994; 1 more
- got1.S: (NF stage 29 and 30, RNA in situ) PMID:19598125; (NF stage 23, RNA in situ) PMID:19598125
- gpc4.L (glypican 4 L homeolog): (NF stage 25 to 26, RNA in situ) PMID:12668627; (NF stage 15, RNA in situ) PMID:12668627; 1 more
- gpr107.L: (NF stage 13, RNA in situ) PMID:11784032
- gpx3.L: (NF stage 31, RNA in situ) PMID:33322741; (NF stage 23, RNA in situ) PMID:33322741
- greb1.L: (NF stage 15, RNA in situ) PMID:21529371
- gsc.L: (NF stage 10.5, RNA in situ) PMID:28654420; (NF stage 10.5, RNA in situ) PMID:30069871; 28 more
- gsc.S: (NF stage 11, RNA in situ) PMID:12070085; (NF stage 11, RNA in situ) PMID:11578862; 1 more
- gtpbp2.L: (NF stage 10, RNA in situ) PMID:24858484
- h3-3b.S: (NF stage 11, RNA in situ) PMID:22813747
- hand1.L: (NF stage 16 to 17, RNA in situ) PMID:17869240; (NF stage 28, RNA in situ) PMID:21763769; 15 more
- hand2.L: (NF stage 33 and 34, RNA in situ) PMID:10906469; (NF stage 22, RNA in situ) PMID:18627098; 8 more
- hapln3.L: (NF stage 25, RNA in situ) PMID:19441056
- has2.S: (NF stage 13 to 18, RNA in situ) PMID:15053979; (NF stage 28, RNA in situ) PMID:15053979; 2 more
- hba1.S: (NF stage 25, RNA in situ) PMID:15728676
- hba3.L: (NF stage 32, RNA in situ) PMID:28584091; (NF stage 32, RNA in situ) PMID:20805504
- hdac1.L (histone deacetylase 1 L homeolog): (NF stage 26 to 32, RNA in situ) PMID:28634230
- hdac3.S: (NF stage 26 to 32, RNA in situ) PMID:28634230
- hdgf.L: (NF stage 10, RNA in situ) PMID:18094028; (NF stage 35 and 36, RNA in situ) PMID:18094028
- hes1.L: (NF stage 22, RNA in situ) PMID:16818449
- hes4.L: (NF stage 22, RNA in situ) PMID:16818449
- hes4.S: (NF stage 19, RNA in situ) PMID:22826267; (NF stage 29 and 30, RNA in situ) PMID:18035347; 3 more
- hes5.3.L: (NF stage 18, RNA in situ) PMID:22954963; (NF stage 11 to 11.5, RNA in situ) PMID:22954963; 1 more
- hes5.5.S: (NF stage 19 to 29/30, RNA in situ) PMID:16077089
- hes5.6.L: (NF stage 13, RNA in situ) PMID:15935340; (NF stage 20, RNA in situ) PMID:15548579
- hes5.9.L (hairy and enhancer of split 5, gene 9 L homeolog): (NF stage 13 to 21, RNA in situ) PMID:27091726; (NF stage 12.5 to 13, RNA in situ) PMID:27091726
- hes5.L: (NF stage 13, RNA in situ) PMID:15935340; (NF stage 11.5, RNA in situ) PMID:22954963; 2 more
- hes6.L: (NF stage 10.5, RNA in situ) PMID:11959828; (NF stage 13 to 21, RNA in situ) PMID:27091726; 1 more
- hes7.2.L: (NF stage 19, RNA in situ) PMID:22826267; (NF stage 14, RNA in situ) PMID:16644189; 2 more
- hey1.L: (NF stage 19, RNA in situ) PMID:24801179; (NF stage 16, RNA in situ) PMID:24801179
- hey1.S: (NF stage 20, RNA in situ) PMID:16818449; (NF stage 23, RNA in situ) PMID:16818449
- hhex.L (hematopoietically expressed homeobox L homeolog): (NF stage 20, RNA in situ) PMID:28219948; (NF stage 26, RNA in situ) PMID:12421708; 1 more
- hhipl2.S: (NF stage 63, RNA in situ) PMID:9806769
- hira.S: (NF stage 27, RNA in situ) PMID:22813747; (NF stage 11, RNA in situ) PMID:22813747; 1 more
- hmgn1.L: (NF stage 13 to 44, RNA in situ) PMID:14568106
- hmgn2.L: (NF stage 28, RNA in situ) PMID:18687117; (NF stage 13 to 44, RNA in situ) PMID:14568106; 1 more
- hmox1.L: (NF stage 32, RNA in situ) PMID:21069826
- hnf1b.L: (NF stage 12, RNA in situ) PMID:15659482; (NF stage 19 to 20, RNA in situ) PMID:18418350; 5 more
- hnrnpa1.S: (NF stage 20, RNA in situ) PMID:18521943
- hnrnpk.S: (NF stage 10, RNA in situ) PMID:18725517
- hoxa1.L: (NF stage 13, RNA in situ) PMID:19623617; (NF stage 13, RNA in situ) PMID:20209433; 1 more
- hoxa11.S: (NF stage 32, RNA in situ) PMID:11472855; (NF stage 27, RNA in situ) PMID:22826267; 2 more
- hoxa13.S: (NF stage 26, RNA in situ) PMID:11472855; (NF stage 39, RNA in situ) PMID:11472855; 4 more
- hoxa5.S: (NF stage 22, RNA in situ) PMID:15930115
- hoxa7.L (homeobox A7 L homeolog): (NF stage 12, RNA in situ) PMID:14729483
- hoxa9.S: (NF stage 41 to 46, RNA in situ) PMID:11472855; (NF stage 20 to 39, RNA in situ) PMID:11472855
- hoxb1.L (homeobox B1 L homeolog): (NF stage 14, RNA in situ) PMID:15930115; (NF stage 13, RNA in situ) PMID:20209433; 1 more
- hoxb4.S: (NF stage 11 to 13, RNA in situ) PMID:19623617; (NF stage 13, RNA in situ) PMID:19623617; 11 more
- hoxb9.L: (tailbud stage, RNA in situ) PMID:10882064
- hoxc10.L (homeobox C10 L homeolog): (NF stage 28 to 29/30, RNA in situ) PMID:21763769; (NF stage 51 to 55, RNA in situ) PMID:12557213; 2 more
- hoxc12.L: (NF stage 32, RNA in situ) PMID:11472855; (NF stage 41 to 46, RNA in situ) PMID:11472855
- hoxc6.S: (NF stage 24, RNA in situ) PMID:19235717; (NF stage 20, RNA in situ) PMID:16644189; 19 more
- hoxc8.S: (NF stage 17, RNA in situ) PMID:12617829; (NF stage 12.5, RNA in situ) PMID:12617829; 1 more
- hoxd1.S: (NF stage 10.5 to 11, RNA in situ) PMID:16644189; (NF stage 17, RNA in situ) PMID:20979027; 19 more
- hoxd10.L: (NF stage 20, RNA in situ) PMID:11472855; (NF stage 41 to 46, RNA in situ) PMID:11472855
- hoxd13.S: (NF stage 60, RNA in situ) PMID:12557213; (NF stage 29 and 30, RNA in situ) PMID:12557213; 1 more
- hoxd3.L: (NF stage 13, RNA in situ) PMID:20209433
- hoxd4.L: (NF stage 11 to 13, RNA in situ) PMID:19623617
- hoxd9.S: (NF stage 41 to 46, RNA in situ) PMID:11472855; (NF stage 20 to 32, RNA in situ) PMID:11472855
- hs6st1.S: (NF stage 14, RNA in situ) PMID:19059363; (NF stage 28 to 33/34, RNA in situ) PMID:19059363; 1 more
- hspa5.S: (NF stage 11 to 12.5, RNA in situ) PMID:25398881
- hspa9.L: (NF stage 22, RNA in situ) PMID:26335666; (NF stage 20, RNA in situ) PMID:26335666; 6 more
- htr7l.S: (NF stage 10, RNA in situ) PMID:22811272
- htra1.S: (NF stage 13, RNA in situ) PMID:25758225; (NF stage 26, RNA in situ) PMID:25758225; 2 more
- hunk.L: (NF stage 23, RNA in situ) PMID:16790480
- hyal2.L: (NF stage 17, RNA in situ) PMID:11804776
- hyal2.S: (NF stage 62, RNA in situ) PMID:16458881
- id2.L: (NF stage 15, RNA in situ) PMID:14651922; (NF stage 37 and 38 to 39, RNA in situ) PMID:15242799; 1 more
- id3.L (inhibitor of DNA binding 3, HLH protein L homeolog): (NF stage 22, RNA in situ) PMID:14651922; (NF stage 18, RNA in situ) PMID:19944089
- id4.S: (NF stage 24, RNA in situ) PMID:14651922; (NF stage 37 and 38, RNA in situ) PMID:14651922
- ier2.S: (NF stage 13, RNA in situ) PMID:22252488
- ifitm1.S: (NF stage 28, RNA in situ) PMID:15977180
- igf1.L: (NF stage 18, RNA in situ) PMID:11944947
- igf1r.L: (NF stage 37 and 38, RNA in situ) PMID:24733901
- igf1r.S: (NF stage 37 and 38, RNA in situ) PMID:24733901
- igf2bp3.L: (NF stage 27, RNA in situ) PMID:10525192; (NF stage 33 and 34 to 35/36, RNA in situ) PMID:10525192
- igf3.L: (NF stage 33 and 34, RNA in situ) PMID:24733901; (NF stage 37 and 38, RNA in situ) PMID:24733901
- igfbpl1.L: (NF stage 40 to 41, RNA in situ) PMID:16894599; (NF stage 39, RNA in situ) PMID:16894599; 3 more
- ihh.S: (NF stage 19 to 20, RNA in situ) PMID:7671800
- ilk.S: (NF stage 16 to 20, RNA in situ) PMID:15773899; (NF stage 25, RNA in situ) PMID:15773899; 1 more
- insr.L: (NF stage 32, RNA in situ) PMID:10446274; (NF stage 37 and 38, RNA in situ) PMID:10446274
- ints13.L: (NF stage 22, RNA in situ) PMID:36229431
- ipo5.L: (NF stage 29 and 30 to 44, RNA in situ) PMID:10906471
- ipo5.S (importin 5 S homeolog): (late tailbud stage, RNA in situ) PMID:10906471; (NF stage 23, RNA in situ) PMID:10906471; 2 more
- irf6.S: (NF stage 12.5, RNA in situ) PMID:19013452; (NF stage 18, RNA in situ) PMID:19013452
- irs1.L: (NF stage 23, RNA in situ) PMID:21574211; (NF stage 28, RNA in situ) PMID:21574211
- irs1.S: (NF stage 33 and 34, RNA in situ) PMID:24733901; (NF stage 37 and 38, RNA in situ) PMID:24733901
- irx1.L: (NF stage 35 and 36 to 37/38, RNA in situ) PMID:18715948; (NF stage 10, RNA in situ) PMID:19268445
- irx2.L: (NF stage 35 and 36 to 37/38, RNA in situ) PMID:18715948; (NF stage 14 to 15, RNA in situ) PMID:19268445; 1 more
- irx3.L (iroquois homeobox 3 L homeolog): (NF stage 10, RNA in situ) PMID:19268445
- isl1.L: (NF stage 20, RNA in situ) PMID:28237811
- isl1.S: (NF stage 15 to 20, RNA in situ) PMID:19660447; (NF stage 32, RNA in situ) PMID:17900553; 3 more
- ism1.L: (NF stage 17, RNA in situ) PMID:12128218; (NF stage 20, RNA in situ) PMID:12128218; 1 more
- itga11.S: (NF stage 63, RNA in situ) PMID:9806769
- itga5.L: (NF stage 14 to 15, RNA in situ) PMID:7619730; (NF stage 11.5 to 12, RNA in situ) PMID:7619730
- jup.L: (NF stage 23 to 24, RNA in situ) PMID:1397690
- kalrn.L: (NF stage 10.5, RNA in situ) PMID:30844509
- kazald1.S: (NF stage 26, RNA in situ) PMID:16894599
- kazn.S (kazrin, periplakin interacting protein S homeolog): (NF stage 25 to 29/30, RNA in situ) PMID:22028074; (NF stage 19, RNA in situ) PMID:22028074
- kcnab2.L: (NF stage 24, RNA in situ) PMID:10594054
- kcnip1.L: (NF stage 1 to 35/36, RNA in situ) PMID:25499267
- kdm5b.L: (NF stage 26 to 32, RNA in situ) PMID:28634230
- kdr.L: (NF stage 16 to 17, RNA in situ) PMID:18718762; (NF stage 28, RNA in situ) PMID:9729498; 9 more
- kif11.L (kinesin family member 11 L homeolog): (NF stage 21, RNA in situ) PMID:24357413
- kirrel1.L: (NF stage 35 and 36, RNA in situ) PMID:20431116
- klf17.1.S: (NF stage 14, RNA in situ) PMID:16916602
- klf17.L: (NF stage 32, RNA in situ) PMID:26198170
- klf2.L (KLF transcription factor 2 L homeolog): (NF stage 10.5, RNA in situ) PMID:26198170
- klf2.S: (NF stage 33 and 34, RNA in situ) PMID:23637333
- large1.L: (NF stage 28, RNA in situ) PMID:19793890
- lbx1.L: (NF stage 28, RNA in situ) PMID:18521943; (NF stage 28, RNA in situ) PMID:16339190
- lef1.L: (NF stage 33 and 34 to 35/36, RNA in situ) PMID:25156440; (NF stage 22, RNA in situ) PMID:9739131; 1 more
- lefty1.L: (NF stage 24, RNA in situ) PMID:20880495; (NF stage 27, RNA in situ) PMID:28702127; 3 more
- lefty1.S: (NF stage 24, RNA in situ) PMID:11782319; (NF stage 25, RNA in situ) PMID:11091069; 1 more
- letm1.L: (NF stage 35 and 36, RNA in situ) PMID:31031646
- lfng.L: (NF stage 29 and 30, RNA in situ) PMID:9533951; (NF stage 29 and 30, RNA in situ) PMID:12967562
- lhx1.L: (NF stage 25, RNA in situ) PMID:25446030; (NF stage 11, RNA in situ) PMID:1347750; 42 more
- lhx9.L: (NF stage 39, RNA in situ) PMID:26811386; (NF stage 37 and 38, RNA in situ) PMID:26811386; 2 more
- lhx9.S: (NF stage 33 and 34, RNA in situ) PMID:26811386; (NF stage 35 and 36, RNA in situ) PMID:26811386
- lmo1.L (LIM domain only 1 L homeolog): (NF stage 12.5, RNA in situ) PMID:10603358; (NF stage 11.5, RNA in situ) PMID:10603358
- lmo2.L: (NF stage 26, RNA in situ) PMID:28584091
- lmo2.S: (NF stage 21, RNA in situ) PMID:11493549; (NF stage 26, RNA in situ) PMID:23637333; 2 more
- lmo3.S: (NF stage 26, RNA in situ) PMID:28584091
- lmo4.S: (NF stage 14 to 15, RNA in situ) PMID:22119055; (NF stage 17 to 19, RNA in situ) PMID:22119055
- lmod3.L: (NF stage 15, RNA in situ) PMID:25431137
- lpar6.L: (NF stage 19, RNA in situ) PMID:24496630; (NF stage 26, RNA in situ) PMID:24496630; 3 more
- lrig3.S: (NF stage 24 to 32, RNA in situ) PMID:18287203
- lrp5.L: (NF stage 33 and 34 to 35/36, RNA in situ) PMID:25156440
- lrp6.L: (NF stage 33 and 34 to 35/36, RNA in situ) PMID:25156440
- lrrn1.L: (NF stage 28, RNA in situ) PMID:15893974
- lrrn1l.L (leucine rich repeat neuronal 1 like L homeolog): (NF stage 24, RNA in situ) PMID:15254896
- ltbp1.S: (NF stage 18 to 26, RNA in situ) PMID:12062801; (NF stage 28, RNA in situ) PMID:12142025; 1 more
- lyl1.L: (NF stage 26, RNA in situ) PMID:23637333
- lzts2.S: (NF stage 40, RNA in situ) PMID:21445960; (NF stage 11, RNA in situ) PMID:21445960
- mab21l2.L: (NF stage 28, RNA in situ) PMID:27576864
- mafb.S: (NF stage 35 and 36, RNA in situ) PMID:20431116
- mamdc2.L: (NF stage 63, RNA in situ) PMID:9806769
- map3k20.L: (NF stage 41, RNA in situ) PMID:22764049
- mapk1.S: (NF stage 10, RNA in situ) PMID:15617676; (NF stage 15 to 16, RNA in situ) PMID:11087625; 3 more
- marcksl1.L: (NF stage 27, RNA in situ) PMID:11732841; (NF stage 11.5, RNA in situ) PMID:11732841
- mcc.L: (NF stage 3 (4-cell) to 11, RNA in situ) PMID:25183869; (NF stage 25, RNA in situ) PMID:25183869; 1 more
- mecom.L (MDS1 and EVI1 complex locus L homeolog): (NF stage 22, RNA in situ) PMID:15905132; (NF stage 37 and 38, RNA in situ) PMID:15905132; 9 more
- mef2a.L (myocyte enhancer factor 2A L homeolog): (NF stage 20, RNA in situ) PMID:19389348; (NF stage 14, RNA in situ) PMID:7813786; 3 more
- mef2c.L (MADS box transcription enhancer factor 2, polypeptide C (myocyte enhancer factor 2C) L homeolog): (NF stage 40, RNA in situ) PMID:19389348; (NF stage 24 to 29/30, RNA in situ) PMID:19660447; 1 more
- mef2d.S (myocyte enhancer factor 2D S homeolog): (NF stage 25, RNA in situ) PMID:19389348; (NF stage 29 and 30, RNA in situ) PMID:19660447; 4 more
- meis3.L: (NF stage 13, RNA in situ) PMID:21464931; (NF stage 11, RNA in situ) PMID:21464931; 1 more
- menf.S: (NF stage 10, RNA in situ) PMID:17205110
- mespa.S: (NF stage 13 to 21, RNA in situ) PMID:17266950
- mespb.L: (NF stage 10.5, RNA in situ) PMID:28794185; (NF stage 13 to 14, RNA in situ) PMID:22434732
- MGC69466.L: (NF stage 32, RNA in situ) PMID:15895416; (NF stage 25 to 32, RNA in situ) PMID:15895416; 1 more
- mid1.L (midline 1 L homeolog): (NF stage 20, RNA in situ) PMID:20534674; (NF stage 15, RNA in situ) PMID:20534674
- mief1.S: (NF stage 12 to 13, RNA in situ) PMID:24155242
- mig30.L: (NF stage 10 to 12.5, RNA in situ) PMID:16894599; (NF stage 10.5, RNA in situ) PMID:16894599
- mix1.L: (NF stage 11.5, RNA in situ) PMID:18614163; (NF stage 10, RNA in situ) PMID:18614163; 4 more
- mix1.S: (NF stage 11, RNA in situ) PMID:22492356; (NF stage 10.5, RNA in situ) PMID:22492356; 2 more
- mixer.L: (NF stage 10 to 12, RNA in situ) PMID:11850177; (NF stage 10.5, RNA in situ) PMID:26700681
- mlh1.S: (NF stage 40, RNA in situ) PMID:12454933
- mmp11.L: (NF stage 64 to 66, RNA in situ) PMID:7851646; (NF stage 62, RNA in situ) PMID:9806769
- mmp13.S (matrix metallopeptidase 13 S homeolog): (NF stage 41, RNA in situ) PMID:11128570
- mmp13l.S: (NF stage 55, RNA in situ) PMID:19896938; (NF stage 63, RNA in situ) PMID:9806769
- mmp9.S (matrix metallopeptidase 9 gene 1 S homeolog): (NF stage 62, RNA in situ) PMID:17654707; (NF stage 52 to 56, RNA in situ) PMID:10767082
- mpo.L: (NF stage 24, RNA in situ) PMID:12204257; (NF stage 20, RNA in situ) PMID:12204257; 6 more
- msgn1.L: (NF stage 11.5, RNA in situ) PMID:22954963; (NF stage 28, RNA in situ) PMID:22954963; 19 more
- msgn1.S: (NF stage 27, RNA in situ) PMID:19035338; (NF stage 20, RNA in situ) PMID:19035338
- msx1.L: (NF stage 33 and 34 to 35/36, RNA in situ) PMID:22791896; (NF stage 14, RNA in situ) PMID:9272945; 4 more
- mtor.L: (NF stage 35 and 36, RNA in situ) PMID:24733901; (NF stage 37 and 38, RNA in situ) PMID:24733901
- mtss1.2.L: (NF stage 28, RNA in situ) PMID:21471152; (NF stage 23, RNA in situ) PMID:21471152
- mxd3.L: (NF stage 29 and 30, RNA in situ) PMID:15973701
- mxd4.S (MAX dimerization protein 4 S homeolog): (NF stage 16, RNA in situ) PMID:10373021
- myc.S: (NF stage 11, RNA in situ) PMID:15804567
- myf5.L: (NF stage 21, RNA in situ) PMID:26010523; (NF stage 12 to 15, RNA in situ) PMID:22434732; 33 more
- myf6.L: (NF stage 43, RNA in situ) PMID:19389348; (NF stage 31 to 32, RNA in situ) PMID:20209434; 4 more
- myf6.S: (NF stage 27 to 28, RNA in situ) PMID:16258964
- myh11.S: (NF stage 42, RNA in situ) PMID:21531708
- myh4.L: (NF stage 15, RNA in situ) PMID:12441292; (NF stage 40, RNA in situ) PMID:22434732; 4 more
- myl1.L: (NF stage 13 to 29/30, RNA in situ) PMID:9831640
- myl11.L: (NF stage 28, RNA in situ) PMID:12454933; (NF stage 33 and 34, RNA in situ) PMID:12454933
- myl11.S: (NF stage 13 to 45, RNA in situ) PMID:15763213
- myo10.2.S: (NF stage 20, RNA in situ) PMID:19712673; (NF stage 18, RNA in situ) PMID:16109038; 2 more
- myo10.L: (NF stage 21, RNA in situ) PMID:19718754; (NF stage 19, RNA in situ) PMID:19718754; 1 more
- myocd.L: (NF stage 24 to 27, RNA in situ) PMID:15673566
- myod1.L: (NF stage 26 to 27, RNA in situ) PMID:12498689; (NF stage 14 to 18, RNA in situ) PMID:29038306; 27 more
- myod1.S: (NF stage 17 to 18, RNA in situ) PMID:17950579; (NF stage 17 to 18, RNA in situ) PMID:18775317; 126 more
- myog.L: (NF stage 18, RNA in situ) PMID:22434732
- myos.L: (NF stage 39, RNA in situ) PMID:17554683; (NF stage 18, RNA in situ) PMID:17554683; 2 more
- nap1l1.S: (NF stage 29 and 30, RNA in situ) PMID:14550533; (NF stage 28, RNA in situ) PMID:14550533; 1 more
- nat8.6.S: (NF stage 12, RNA in situ) PMID:11397015; (NF stage 16, RNA in situ) PMID:11397015
- nckipsd.L: (NF stage 33 and 34, RNA in situ) PMID:12915320
- ncoa2.S: (NF stage 16 to 20, RNA in situ) PMID:10704837; (NF stage 10, RNA in situ) PMID:10704837
- ncor1.S: (NF stage 14, RNA in situ) PMID:11511542
- ncor2.S: (NF stage 26, RNA in situ) PMID:16500640; (NF stage 11, RNA in situ) PMID:16500640
- nedd4l.S: (NF stage 24, RNA in situ) PMID:24833518; (NF stage 12 to 16, RNA in situ) PMID:24833518
- nelfa.L: (NF stage 20, RNA in situ) PMID:31031646
- net1.L: (NF stage 11, RNA in situ) PMID:15008826; (NF stage 18, RNA in situ) PMID:15008826
- nfkb2.L: (NF stage 22 to 44, RNA in situ) PMID:9461408; (NF stage 13 to 21, RNA in situ) PMID:9461408
- nhlh1.L (nescient helix-loop-helix 1 L homeolog): (NF stage 12.5, RNA in situ) PMID:10603358
- nipsnap1.L: (NF stage 32, RNA in situ) PMID:21896182; (NF stage 29 and 30, RNA in situ) PMID:21896182
- nkx2-1.L (NK2 homeobox 1 L homeolog): (NF stage 29 and 30, RNA in situ) PMID:22185339
- nkx2-3.L: (NF stage 18, RNA in situ) PMID:8951070
- nkx2-3.S: (NF stage 27 to 28, RNA in situ) PMID:11076677; (NF stage 27 to 29/30, RNA in situ) PMID:11076677; 4 more
- nkx2-5.L: (NF stage 15 to 27, RNA in situ) PMID:15673566; (NF stage 37 and 38 to 40, RNA in situ) PMID:11076677; 28 more
- nkx2-5.S: (NF stage 14, RNA in situ) PMID:19765572; (NF stage 13, RNA in situ) PMID:19765572; 5 more
- nkx2-6.L: (NF stage 29 and 30 to 32, RNA in situ) PMID:11076677; (NF stage 27 to 29/30, RNA in situ) PMID:11076677; 4 more
- nkx3-1.L: (NF stage 33 and 34, RNA in situ) PMID:12454933; (NF stage 32, RNA in situ) PMID:12454933; 6 more
- nkx3-2.S: (NF stage 35 and 36, RNA in situ) PMID:15229177; (NF stage 37 and 38 to 43, RNA in situ) PMID:17089409; 2 more
- nkx6-2.L: (NF stage 33 and 34, RNA in situ) PMID:21035438
- noct.L: (NF stage 24, RNA in situ) PMID:18716681; (NF stage 28, RNA in situ) PMID:18716681
- nodal1.L: (NF stage 22, RNA in situ) PMID:17208188; (NF stage 22, RNA in situ) PMID:12930777; 19 more
- nodal2.L: (NF stage 10 to 10.5, RNA in situ) PMID:15590738
- nodal3.L: (NF stage 10.5, RNA in situ) PMID:26344136; (NF stage 10.5, RNA in situ) PMID:25758225; 2 more
- nog.L: (NF stage 18, RNA in situ) PMID:1339313; (NF stage 10.25, RNA in situ) PMID:15567718
- nop14.L: (NF stage 12 to 13, RNA in situ) PMID:24155242
- not.L: (NF stage 11, RNA in situ) PMID:11578862; (NF stage 10.5 to 11, RNA in situ) PMID:32924931; 1 more
- not.S: (NF stage 10.5 to 13, RNA in situ) PMID:16824954; (NF stage 11, RNA in situ) PMID:15298682; 6 more
- notch1.S: (NF stage 29 and 30, RNA in situ) PMID:12967562
- notum.L: (NF stage 15, RNA in situ) PMID:25771893; (NF stage 11, RNA in situ) PMID:25771893
- nphs1.S: (NF stage 21 to 22, RNA in situ) PMID:16872594; (NF stage 35 and 36, RNA in situ) PMID:20431116; 1 more
- nr2f5.S: (NF stage 18, RNA in situ) PMID:8652410; (NF stage 28, RNA in situ) PMID:8652410
- nradd.S: (NF stage 18, RNA in situ) PMID:15533829; (NF stage 11.5, RNA in situ) PMID:15533829; 3 more
- nrarp.S: (NF stage 13 to 21, RNA in situ) PMID:11744373; (NF stage 29 and 30, RNA in situ) PMID:11744373
- nrp2.L: (NF stage 18, RNA in situ) PMID:18985750; (NF stage 20, RNA in situ) PMID:18985750
- nuak1.L: (NF stage 13 to 21, RNA in situ) PMID:16790480
- nudt22.L (nudix hydrolase 22 L homeolog): (NF stage 10.5, RNA in situ) PMID:11784032; (NF stage 14, RNA in situ) PMID:11784032; 2 more
- odc1.L: (NF stage 33 and 34, RNA in situ) PMID:11287202
- olfm4.L: (NF stage 20, RNA in situ) PMID:15893974
- olfml3.L: (NF stage 18, RNA in situ) PMID:18775317
- olig4.L: (NF stage 13, RNA in situ) PMID:19347954
- osr1.L: (NF stage 35 and 36 to 37/38, RNA in situ) PMID:22791896
- osr2.L: (NF stage 35 and 36 to 37/38, RNA in situ) PMID:22791896; (NF stage 17, RNA in situ) PMID:37794075
- osr2.S (odd-skipped related transcription factor 2 S homeolog): (NF stage 17, RNA in situ) PMID:18614163; (NF stage 18, RNA in situ) PMID:25446030; 1 more
- otx2.S: (NF stage 10.5 to 13, RNA in situ) PMID:17021034; (NF stage 10.5 to 13, RNA in situ) PMID:11779461; 4 more
- oxsr1.S: (NF stage 33 and 34 to 35/36, RNA in situ) PMID:22791896
- pafah1b1.S: (NF stage 10.5, RNA in situ) PMID:22507908
- pak4.L: (NF stage 10, RNA in situ) PMID:17314132
- pard6b.S: (NF stage 17 to 18, RNA in situ) PMID:10704862
- pax2.L: (NF stage 25, RNA in situ) PMID:25446030; (NF stage 35 and 36, RNA in situ) PMID:26335666; 2 more
- pax3.S: (NF stage 19, RNA in situ) PMID:19944089; (NF stage 35 and 36, RNA in situ) PMID:19097195; 10 more
- pax6.L: (NF stage 12.5, RNA in situ) PMID:11458395
- pax7.L: (NF stage 18, RNA in situ) PMID:20116373; (NF stage 24, RNA in situ) PMID:20116373; 6 more
- pax8.L: (NF stage 24, RNA in situ) PMID:26335666; (NF stage 24, RNA in situ) PMID:21663658; 31 more
- pax9.L: (NF stage 33 and 34, RNA in situ) PMID:26010523
- pbx1.S: (NF stage 28, RNA in situ) PMID:11960001
- pcdh1.L: (NF stage 18, RNA in situ) PMID:11944936
- pcdh8.2.L: (NF stage 12.5, RNA in situ) PMID:26285158; (NF stage 12, RNA in situ) PMID:26285158; 1 more
- pcdh8.L: (NF stage 12, RNA in situ) PMID:17488628; (NF stage 14, RNA in situ) PMID:25758225; 13 more
- pcdh8l.S: (NF stage 22 to 27, RNA in situ) PMID:20692252
- pcsk7.L: (NF stage 26, RNA in situ) PMID:22761776
- pdgfra.L: (NF stage 10 to 12, RNA in situ) PMID:7555734
- pdzk1ip1.S: (NF stage 12.5, RNA in situ) PMID:19909807; (NF stage 14, RNA in situ) PMID:19909807; 1 more
- pdzrn3.L: (NF stage 16 to 19, RNA in situ) PMID:26934292; (NF stage 13, RNA in situ) PMID:26934292; 2 more
- per1.L: (NF stage 18, RNA in situ) PMID:18716681; (NF stage 27 to 28, RNA in situ) PMID:18716681; 3 more
- pfkfb1.S: (NF stage 22, RNA in situ) PMID:23623824; (NF stage 26, RNA in situ) PMID:23623824
- pfkfb3.S: (NF stage 22, RNA in situ) PMID:23623824
- pfkfb4.S: (NF stage 22, RNA in situ) PMID:23623824
- phb1.L: (NF stage 10 to 11.5, RNA in situ) PMID:21062864
- phf20l1.L: (NF stage 28, RNA in situ) PMID:18472403
- phox2a.S: (NF stage 14 to 21, RNA in situ) PMID:15261839
- pias4.L: (NF stage 25 to 37/38, RNA in situ) PMID:15496439
- pim1.L (Pim-1 proto-oncogene, serine/threonine kinase L homeolog): (NF stage 15 to 20, RNA in situ) PMID:28634230; (NF stage 26 to 32, RNA in situ) PMID:28634230

Structure: mesoderm
Primary germ layer that is the middle of the embryo's germ layers, between the endoderm and ectoderm.
Identifier: XAO:0000050
Parent terms: is a primary germ layer
